# PMC10620831__F8

Organism: Homo sapiens
Source: Harmonizome dataset PFOCR Pathway Figure Associations 2024
Set type: pathway
Association: protein-pathway associations extracted from figures in published literature
Measurement: association by literature curation

PRMTs regulate antiviral innate immunity (Pathway Figure Optical Character Recognition, )

Genes (15):
- NLRC5 (NLR family CARD domain containing 5)
- CGAS (cyclic GMP-AMP synthase)
- PRMT9 (protein arginine methyltransferase 9)
- PRMT1 (protein arginine methyltransferase 1)
- TBK1 (TANK binding kinase 1)
- TRAF6 (TNF receptor associated factor 6)
- IRF3 (interferon regulatory factor 3)
- TLR4 (toll like receptor 4)
- IFI16 (interferon gamma inducible protein 16)
- PRMT6 (protein arginine methyltransferase 6)
- PRMT3 (protein arginine methyltransferase 3)
- PRMT7 (protein arginine methyltransferase 7)
- PRMT2 (protein arginine methyltransferase 2)
- PRMT5 (protein arginine methyltransferase 5)
- MAVS (mitochondrial antiviral signaling protein)

Study: PMC10620831
Link: https://pfocr.wikipathways.org/figures/PMC10620831__F8.html
